# homocarnosinosis pathway

Organism: Homo sapiens
Source: Rat Genome Database Pathway Ontology annotations
Evidence codes: EXP inferred from experiment

The pathway involved in a progressive neurologic disorder resulting from a deficiency of homocarnosinase.

Genes annotated directly: EXP from SMPDB (23):
ABAT ALDH4A1 ALDH5A1 CAD CPS1 EARS2 GAD1 GCLC GCLM GFPT1 GLS2 GLUD1 GLUL GMPS GNPNAT1 GOT2 GPT GSR GSS NADSYN1 NAGK PPAT QARS1

Identifier: PW:0001979
Synonyms: HOMOCARNOSINASE DEFICIENCY PATHWAY; homocarnosinosis disease pathway
Parent terms: is a inborn error of amino acid metabolism pathway; is a inborn error of brain metabolic pathway
